# HOXC8 (homeobox C8)

Organism: Homo sapiens
Source: ChEA3 tissue library, lung
Content: genes co-expressed with the factor in samples of this tissue

Co-expressed genes (300):
HOXC9, CDH2, SLC10A4, ELK2BP, MAGEA5P, SCML2, EIF3B, B4GALNT1, DDX43P3, SRRM3, HNRNPUL1, MARS1, RFLNA, STRAP, SSRP1, GRIN2D, HOXC6, NOLC1, H2AB3, TOMM40, PAX2, FBL, GPR143, TSFM, FAM81A,
CDC25A, CARM1, DPF1, UBA2, RFWD3, TDRD12, DNAAF5, NKX2-6, TARBP2, PRDM13, EPO, SLC25A5P9, CBX1P5, AC110754.3, IGKV3OR22-2, DUTP4, RP11-51E20.1, GOLGA2P6, IRGC, ELOVL2, AC115115.4, MEP1AP4, KLF8P1, RP5-964H19.2, RP1-131F15.2,
OR4K5, DMRTB1, AC006987.6, GAGE2E, RPL6P21, CST8, SMIM13, RP11-558F24.2, RPL29P2, MAGEA10, ACTG1P16, RP11-959F10.5, KYNUP3, FOXM1, ARHGAP11A, HM13, SLC29A4P1, TWNK, MTND5P28, PRAME, AC140725.8, YBX1, MCM7, SERPINE3, RHOXF2,
GNA12, PLK1, CENPUP2, TYMS, IPO8P1, RPL23AP22, INTS1, RP13-16H11.9, LCE1B, FGD1, POU5F1P5, PDCD11, IGF2BP1, DCTN2, BOD1L2, RP11-527L4.9, RP11-530A18.1, FAM197Y9, CCT4, NBPF4, KIF4A, FAM171A2, KIF18B, TUBB, NUCLEOLIN,
COCH, ZC3H18, TCOF1, XPO5, LMX1A, DDX21, ZNF705D, ERF, CH507-42P11.1, GSK3A, TNFRSF8, H2AB2, RP11-5A19.5, NOTUM, WDR62, TECTB, GAGE12J, AHCY, CTD-2085J24.5, ZIC1, PASD1, AC092638.2, TPX2, CCDC86, RPS6P21,
CTC-360G5.8, SAMD4B, MAGEA4, RIPPLY2, SUPT5H, PNMA8A, LARP1, SMG9, AF165138.7, RP11-424C20.2, HOXA10, CDCA5, CCDC121, ERCC2, RRP1B, GJA1P1, IMMT, ORC1, CHAF1A, PKN3, NCAPD2, CLSPN, ABCF2, RP11-638L3.4, SALL3,
PELP1, GOLGA8S, MAPRE1, KPNB1, LRFN4, CCT3, SPINDOC, TSLIG3B, CCT2, PSMD8, NRBF2P4, ESPL1, ERLIN2, AC013470.8, MYPN, PROSER3, LHX2, RUMY2, CLPTM1, LMNB2, GEMIN4, RPS16, UCK2, LIN28B, MDH2,
CLUH, GTSE1, PRR9, CAD, TRIM28, RP11-834C11.12, SRM, CACNG3, AC002310.17, HOXA1, TAF6, KHSRP, PHC1P1, ATP5MF-PTCD1, LRRC59, INCENP, SMPD4, SAE1, EFTUD2, DARS2, LETM1, POPDC3, BARHL2, HCCS, FOXD1,
YWHAG, ZFP91, U2AF2, UGT1A12P, RCC1L, EIF3C, SPRR2E, HNRNPL, SPDL1, PHKA1, ATAD3A, KPNA2, ZWINT, SGTA, RP11-501C14.7, MNX1, POU3F2, ADCYAP1R1, VGLL2, PTMS, KIF7, NKX6-1, UHRF1, ATP5F1B, CKAP5,
PRR11, KLF15, GAN, TIMELESS, NPM3, FAM131C, MCIDAS, ASIP, MRPL12, BUB1B, HOXC4, CEP55, MLLT10P2, C10orf90, ENTR1, HIRA, MBTPS2, CDC20P1, NONO, ATP13A1, TCP1, MYBL2, TXLNG, POM121, TMEM201,
ENTPD8, MAFA, TEX36, DHX38, ZNF280A, RRS1, HOXA11, QRFPR, FOXO1B, NKX2-4, TSR1, PSMD2, RUMY3, KCTD15, HOXD4, C1QBP, DTL, DENR, NUMBL, SMS, ELOBP2, HOXB8, NUP188, MARCHF4, APLP1,
ENTREP3, PPM1G, SMC1A, GOLGA8T, KLC2, RP11-261B23.1, EIF5A, PGAM5, SPCS2P3, CBX1, CRB1, GAGE2A, CDK1, PTGES3, POLR1A, SNX18P7, TLCD3A, TAF4B, DDX46, LVRN, EIF4H, IPO7, INA, RPLP0, AICDA
